DNA protection
Sus scrofa, Gene Ontology annotations

Any process in which DNA is protected from damage by, for example, oxidative stress.

Identifier: GO:0042262
Parent terms: is a DNA metabolic process; is a cellular response to stress
Aspect: biological process
Evidence codes: IBA biological aspect of ancestor; IEA electronic annotation

Genes annotated directly (4):
- CBS (cystathionine beta-synthase): involved in, IEA
- DCTPP1 (dCTP pyrophosphatase 1): involved in, IBA; IEA
- NUDT1 (nudix hydrolase 1): involved in, IEA; IBA
- NUDT15 (nudix hydrolase 15): involved in, IEA
